Organism: Mus musculus (genes given as human orthologs)
Source: Harmonizome dataset Allen Brain Atlas Adult Mouse Brain Tissue Gene Expression Profiles
Set type: tissue
Association: gene-tissue associations by differential expression of gene across tissues
Measurement: gene expression by in situ hybridization

High expression (612):
PIP5K1B, NEK6, OR4C3, HJV, STX5, MME, CHST10, SNX31, GPR151, ZPLD1, GNA13, PRND, PCDHA5, FAM181B, PKIB, TUBGCP5, MAD2L2, CASP2, KRT71, SLC51B, TTC27, MCUB, KLRB1, XKR9, NHLH2,
CTNNBIP1, EPHA1, CENPI, BTG4, PRKCQ, L1CAM, BPIFB4, OR2AG1, LYPD6, TMEM87B, LEFTY2, SLC28A1, NWD2, LAMC3, PRKAA2, SNX29, NRN1, FAM20A, LARS2, INSL6, WFIKKN2, SLFN12L, SLC39A11, GPR179, FANCL,
DTX3, SPSB3, POU5F2, GLI3, TINAGL1, ERP27, CEP112, ZBP1, NPR1, SNAPC3, PCGF5, RASL11A, CTNNB1, FHOD3, ZNF524, ULBP1, PAPSS2, CR1L, BHLHE23, CBLN4, OPRM1, C4orf50, GBX2, GRB14, COL12A1,
VAV2, UFL1, KCNH8, FLRT1, ROBO1, MYO1H, OXSR1, CHRNA3, ASF1A, STAG2, SLC22A16, MAU2, ZNF423, UBE2E3, VRK1, CXorf66, VGLL2, ZBTB41, ANKRD23, SLC29A1, DLC1, RAD50, ALPK1, TMEM150A, GPALPP1,
OXR1, TMPRSS15, ALDOB, HOOK1, NECAB3, ZMYM6, LHFPL3, PGGT1B, TRIM14, RBPMS2, JPT2, ODAM, ASB10, OR10Q1, CCL3L3, GABBR2, EHMT2, PPP1R11, DPEP2, HIGD1C, DIXDC1, MAOB, MAP3K6, FOXS1, GASK1A,
MRPL33, TNFRSF10A, SEPTIN10, CCDC28A, AGFG1, SLC6A14, NPY2R, TNFRSF18, AMIGO2, GABBR1, GSTO2, DNAL1, KLK14, NPTX2, GPR19, SUCO, TOR1AIP2, PROKR2, NEIL1, EXOC3L4, NCBP3, CRB1, PATZ1, SCML4, RXRG,
SLITRK6, TM4SF20, EPG5, GPR153, NEK7, LRRC3B, CSPP1, BCDIN3D, PRR9, DNASE1L2, HEXD, PMVK, ZNF384, LHFPL2, PIGB, METTL8, CNTN4, TAF1, CANX, PTPN14, MORN4, CA9, MPI, CLDN19, CFAP157,
CCAR1, WDR33, SLC6A7, BRDT, ILK, AXIN2, ZNF18, CNMD, MGAT4C, APIP, NTNG1, PPIL6, EXOC1, MIMS2, CREG1, ELFN1, SGMS2, CBLN2, SERPINF2, NR0B1, FZD5, RNF220, SEMA3D, TTC36, FGF2,
HRH3, POR, TBC1D25, TRIM40, SLC25A42, ARID5B, GPBP1, ODAD2, TSPAN4, NDC80, ARHGAP9, ARL3, PLCB2, USP34, STX3, APCS, SNAP47, SDK2, ASGR2, DDAH1, PTPDC1, UBAP2, CASTOR2, ZNF428, CPSF1,
PRDX4, GABRA4, GSS, NUP85, GNPDA1, PCDHGB4, FZD7, ZDHHC22, KPNA2, RCAN2, ZAP70, MAP10, HMCN1, REST, PUDP, AKR7A2, C9orf50, DNAJB13, BLTP1, STARD6, NUP133, ELF1, CFAP97, WDR4, MMP10,
ID3, TMEM163, KCNJ12, INHBE, GRIN2D, RAB3C, DNHD1, AMTN, DHX35, HPSE2, PDE6C, DNAJC6, BDNF, CAPN13, PLCXD2, NPR2, PDAP1, KCTD8, SULF1, SLC71A1, RCSD1, MAOA, SPATA18, MRGBP, GKN2,
MMP8, RAP1B, TTC24, LRP1B, SACK1B, STYXL2, TECTA, GID4, TTC5, PAXX, RBMS1, DPP7, TCF7L2, TOX3, RHOT1, PPM1N, DDX18, ZSCAN26, MEGF11, PYGL, SLC10A5, TRAPPC11, RAB3B, SLC35E2B, GAP43,
CDK12, POPDC1, ZMYM4, PCDHB5, EQTN, LRFN5, LTBP1, IL17RE, LOC102723899, PCNX4, JADE3, PROX1, GPR4, TEDDM1, ANKRD34C, SLC10A2, SCRN1, HAAO, SNTB1, GALK2, STK33, LIPK, ABHD13, RTP2, KISS1R,
TEKT1, ZCCHC18, SRPX2, SPEN, SUSD2, RSPO3, TNC, UBE2B, YWHAQ, SDC3, FAH, KRTDAP, GSC2, GGNBP2, ERO1B, PHF7, PSTPIP1, NT5C2, CALHM5, AP2A2, VSIG10L, CDHR4, MARCHF11, OXNAD1, GNG3,
AGL, FBXW11, DUS4L, TLN2, SLC13A5, SHISAL1, WT1, HOATZ, NR2C2, SUB1, ARHGEF40, ME1, UGT2A2, METTL27, TPD52, HDGFL2, RAC3, IGSF5, MGA, GRIK4, RGCC, PTCRA, PCDHA13, DNASE1, MGAT4A,
SMIM5, PHLPP1, WDFY1, INPP5A, CFAP141, CLK2, MMP12, PAOX, MYO9A, TMTC4, ZBTB4, SRP72, LEMD3, MRPS28, TIMP3, ACOX1, ABHD12B, FGD5, PLA1A, TTC19, NRIP3, RNASE13, LRCH2, ATOSB, GIPR,
BMERB1, C3AR1, SPX, BMS1, HDAC2, MYO3B, CHST2, F2R, ATP11A, ANKRD52, VANGL1, PCDH18, PATL2, ATF1, LY6G5B, LRRC55, POPDC2, STOX2, CYP46A1, LRTM2, C1QTNF7, ZMYND19, KLHL34, WDR38, NDP,
BACE2, NID1, SHISA9, SH3BP4, HAUS1, LY6G6C, PAPOLG, KCNG2, DAND5, CIMIP4, AMT, BTNL9, ENTPD5, SAMD11, OR6N1, FTSJ3, RDH11, WWP2, IL4I1, RAMP3, FGG, STXBP4, ADAM21, PTCHD3, MORF4L1,
INPP4B, DRD5, DVL1, TXNRD3, GDF11, ATG4B, DCAF12L2, ZFAND6, KLF6, TRMT10C, RASA4, MVD, MRPL34, LRIT2, GRAMD1A, UAP1L1, COL5A3, CCNE1, MGST3, ZDHHC17, NLRC5, ANO1, CNN2, HARBI1, SOCS2,
DCT, GRM2, CALB2, AARSD1, ZNF551, CNTNAP3, SLC2A13, SUN3, ZNF786, DOP1A, CDKL1, PAMR1, GRIP1, SLC25A37, SIGLEC1, TOX, NALF1, TMEM35A, ANAPC7, GRID2IP, CDA, NOS2, NAPSA, TJAP1, IKZF4,
C1QTNF3, PRRC2B, TNFAIP2, RSPH3, PRDM1, ZRANB1, PXYLP1, WIF1, EEF1G, PCDH10, UNC80, MXD1, TRAPPC14, PTPN4, STK32B, PBDC1, LEF1, PHKA2, LOC102288414, CST5, RAB33A, KCNIP4, CYB5D2, POU4F1, THSD7A,
CCT2, ABCC4, HBEGF, TGFB2, CPNE7, MB21D2, NADK, DARS2, DNAH12, CTDP1, NT5DC3, LPAR1, KCNA4, SENP8, REEP4, FGB, CYTH2, GBX1, FGF16, AVPI1, GLCE, FITM1, PDILT, GPATCH8, ECI1,
UPK3B, CWF19L2, UCN, SPMAP1, C1QTNF9B, ZNF277, SHOX2, CSRP2, MMUT, XRRA1, FKBP11, FGF7, MYOM3, THSD7B, C1QB, FAM217B, CHRNB3, NT5C3A, FKRP, SLC23A2, PRKCH, ZC3H12C, AMN1, WRAP73, MRPS7,
USP40, RDH16, PLEKHG1, CCNO, CCR2, C18ORF21, EBPL, MAP2K2, XYLT2, FXYD3, PLK4, KREMEN1, DLGAP5, ZFP64, IFITM3, DCTN4, CAPN10, COL25A1, KRT1, GK5, C2CD5, CSRP3, DDHD1, DPYSL5, GALR2,
H4C16, MTX2, GSTM2, DCLRE1C, CBX7, C9orf40, IRF2, CREB1, PTPN3, MAK, RPL10, FNDC8

Low expression (602):
CCKBR, OR51D1, DET1, MAPRE1, TMEM101, KCNA10, HTRA1, SLC16A14, RBCK1, DUOXA1, CD4, PDE11A, PLXND1, CASP14, CRISPLD2, GALK1, PFN4, CHD1, TMEM143, GALNT4, MTR, BIK, ETV3, ATP6V0A4, CLIP4,
SLC28A2, RAB7B, GZMH, METRNL, ATG10, KRT7, TRIM25, CLDN10, RRP36, NQO2, MAP3K1, ADRA2A, ABCC1, INTS7, DKKL1, TMEM140, RUNDC1, SERTAD1, IGSF3, LSM2, ZKSCAN8, BTN1A1, TMPRSS11E, NFU1, FFAR4,
TRAPPC2L, SH3BP1, CYTH4, PLA2G10, OR5A1, IAPP, MYOM2, CCDC80, DPF2, LSM4, DDAH2, ADH7, DEPDC1B, BUB1, PDIA3, MUC6, RNF185, CYSRT1, TAS2R14, UGP2, TMEM218, BRIX1, OOSP2, RARRES1, PHACTR1,
HDDC2, ETAA1, ZNF691, CENPQ, LEFTY1, PROSER1, ZDHHC13, CCDC42, SLC16A8, XPA, LACTB, PHTF1, MELK, OTUD6B, GOLT1A, FHL2, TRDMT1, YIPF7, KASH5, TCAF2, PTGIR, SLC38A7, SLC19A2, MYPN, NIBAN1,
TMEM52B, INHBC, PPM1J, CD302, TFAP2A, HFM1, SFRP1, GPT, F5, RCAN1, NFIA, CTF1, RAB19, LGALS2, SLC34A2, ADCY3, DSE, LCMT1, RAB3D, MTERF2, VAMP8, SLA, MAPKAP1, CAVIN2, ABCA1,
LXN, LENEP, ANKLE2, NFYB, TMEM120A, CDC20, SNRPB2, DEPP1, RPUSD1, RSF1, PAPOLA, CTSE, RAX, MET, NLRP6, QPCT, TSC22D2, GIN1, BTG3, CMTM3, IGF2BP2, DNAJB12, MEIS2, MMP11, GAD1,
ADAT1, NAA10, SGCD, CST9L, ACTC1, SBNO1, KIF2C, CCN5, LMO2, AMELY, TAP2, SSTR3, PRDM6, FANCA, SINHCAF, PXK, DCAF17, GPR88, QTMAN, GPN2, SLC32A1, FAM162A, GMFB, HAPSTR1, CSNK2B,
PLA2G4B, RAB39A, CCN2, NR1I3, NIPBL, TMEM14C, DHRS7C, IGF2BP3, CRTAP, PRSS56, AGFG2, COL20A1, ROBO4, EIF3B, POC5, HAO1, ZC3HC1, GSTM5, SNRNP27, JAML, SDF2L1, ZCCHC8, RPS6KA6, HTR3B, CEP57L1,
SIRPB1, ABCA8, GAD2, ELMOD1, TBXA2R, EPX, FHL5, COL6A1, POFUT4, PIF1, OTULINL, NELFE, RPL37, CAMK2G, AMER1, FAM168B, SPDL1, RNF40, GALNT11, STKLD1, RNF167, TSSC4, SERPINA3, CYP4F8, SSBP2,
CSTPP1, ZBTB7C, PACRGL, SATB2, MPZL2, SOST, CEP162, LRRK2, TXLNA, CIMAP2, NAT2, MSRB2, OSBPL6, PRELID3A, MPO, STC1, MCRIP2, CHPF, ATP6V1B1, FGF20, MRPS12, AGTR1, MFSD6L, EZR, CDH1,
USP51, CYTL1, SLC31A2, EIF4ENIF1, POLR3A, CCNB1, TGM1, SHISA5, EVC2, MFAP2, CLU, NUAK1, TWF1, CD8A, MRPS35, HMOX1, ATOX1, UGT2B10, FBXL18, ESRP2, OLFML2B, SGCA, GLTPD2, TMC2, YRDC,
LIPI, PPP2CA, CBY3, ZFAT, IFNG, PRKCI, NAPA, ZCWPW2, SERPINE1, ATP6V1D, BCL7B, RBP4, S1PR4, ARC, FBLN7, BCAS2, ACTRT2, SH3TC1, NAA60, ST6GALNAC6, SLC4A10, TOPBP1, MS4A5, SPMIP8, KCNV2,
ADAMTSL5, CPA2, HSPA14, TSLIG3A, CAND1, DLX2, CREB3L3, OVCH2, CLEC12B, C1QBP, APOA4, THTPA, C21orf91, MTMR9, CNTNAP1, CDC42EP1, MIEN1, GPR87, SIX1, AP4B1, ZNF580, SF3B4, SHBG, LAMP5, RFK,
MRPS6, PAN3, TRIM2, FSTL1, UBA1, RGS14, TAX1BP1, CRYGB, NUMA1, ART4, MZT2A, SEPTIN1, TIRAP, STX19, PTGIS, ATP2A3, THRSP, HEMK2, VSX1, PRR16, RMND5B, SLC26A8, HES6, NASP, KLHL31,
HINT3, NFKBIB, ERCC3, RNASE4, FGFR1OP2, PAFAH2, RNPEPL1, ZG16, IL16, UBL5, PCDHGB1, C8A, NUP210L, ITPRIP, CNDP2, GTF2F2, POFUT1, SMG5, TBPL1, FAM76B, TMC5, PHKG1, PHLDA2, ADRB2, SLC45A3,
NME8, DIABLO, ARF4, CLPB, HNF1B, SFTPA1, SBSN, DIPK2A, WASHC1, DLX1, SEMA5B, MOSPD1, FAM149B1, WSCD2, TAOK3, PCDHB14, ISG20L2, MEX3A, SRD5A2, SCN11A, ZMYND10, PLLP, SLITRK5, IL1A, LRRC8E,
WFDC2, PKIG, ALOX12B, APLF, DKC1, ABCA6, TCEAL5, FBXO5, SPATA19, TMEM9B, EPC2, TRH, NRAP, COL23A1, SLC11A2, SIRT5, FAABTP, GLRA4, LAS1L, TXNL4A, KRT28, ERBB2, TTC23, SLCO4A1, TMEM147,
IL17B, ACBD6, BID, TMPRSS11D, KPNA7, PSMD12, BAX, ARMH3, CCKAR, LAIR1, TUFT1, TMT1A, CSRNP2, LLPH, LMAN2, ZNF202, ALOX12, MPPE1, P3H1, DVL2, FOXD3, LRRN4CL, WDR18, SHISAL2B, SLC35F6,
THG1L, FOXP3, ARFRP1, CHAD, GPAM, MTF1, SYAP1, ARHGAP30, ZNF426, CMKLR1, CYP39A1, SMARCC1, CYP1A2, ADGRA2, DEXI, TMA16, THUMPD1, LPIN3, EEFSEC, RPS20, UBE2E2, BORA, STAT5B, BRAT1, EPS15L1,
ZNHIT1, EFNA3, MVP, ZNF711, CBX3, NSMCE1, MDFIC, VANGL2, SIPA1L1, KHK, SOFU1, RYK, DLX5, DNASE2, VPS41, SCP2, AP1G2, SERINC3, RBBP8, SGO1, ACSM3, TBC1D2, BET1, SLC16A10, LCN8,
PCDHB2, PRSS23, CPA1, NABP2, SDCBP, KDM7A, HSPB2, TCIM, HCN1, COL14A1, TMEM100, TNFAIP3, ANKRD53, ARHGAP25, PDCD11, INTS6L, PPP1R14D, SOCS5, TNFRSF12A, COPB2, ACKR4, GBP4, RUSC1, RYR2, SMS,
PXN, HOXD3, TRNAU1AP, CCDC106, ATP6V1G3, CIMIP2B, ALPL, CUL2, ESS2, SHROOM2, P2RX3, ZBTB39, GOLGA4, NDUFA8, CCDC70, TMEM125, BBLN, ATP1A1, KIFC1, GNAZ, JMJD8, INPP5D, TRAPPC1, TMCO5A, PLAAT3,
FUBP1, C1orf35, SSMEM1, PTPN22, NOTCH2, PFKFB4, ADAD1, RAP1GAP2, AFP, BOLL, IGF2BP1, PARVG, SRGAP3, ARL4D, CMBL, GPR174, TBL3, HSD17B1, SLC35B2, KRT15, TCTA, HTR3A, TMEM217, TTLL12, GARIN1B,
MCM3AP, TBX15, SKIDA1, FAHD1, RAB5IF, TNFAIP6, MARCHF2, LGALS4, C3orf38, VARS2, CD200R1, C16orf78, CENPN, EVA1C, GFUS, TNNI3K, ZNF382, PDE6A, NCK1, CLDN6, NMB, CDKN2D, KNG1, AP1G1, STAC2,
ARHGAP22, SHROOM1

Gene list: lateral subhabenular nucleus
